# congenital hydrocephalus 2

Organism: Xenopus tropicalis
Source: Alliance of Genome Resources disease annotations
Evidence codes: IEA electronic annotation

A congenital hydrocephalus that has material basis in homozygous mutation in the MPDZ gene on chromosome 9p23.

Associated genes (1):
- mpdz (multiple PDZ domain protein): implicated via orthology, IEA based on MPDZ (Hsa)

Identifier: DOID:0070683
Synonyms: Congenital Hydrocephalus 2, with or without Brain or Eye Anomalies; HYC2; HYDROCEPHALUS, CONGENITAL, 2, WITH OR WITHOUT BRAIN OR EYE ANOMALIES; MPDZ-RELATED CONDITION; Nonsyndromic Hydrocephalus, Autosomal Recessive 2
Parent terms: is a autosomal recessive disease; is a congenital hydrocephalus
